# regulation of branch elongation involved in ureteric bud branching (GO:0072095)

Organism: Mus musculus
Source: miEAA, GO Annotations indirect mature

microRNAs (30):
mmu-miR-1187, mmu-miR-1928, mmu-miR-221-3p, mmu-miR-222-3p, mmu-miR-297a-5p, mmu-miR-297b-5p, mmu-miR-297c-5p, mmu-miR-3082-5p, mmu-miR-30a-5p, mmu-miR-30b-5p, mmu-miR-30c-5p, mmu-miR-30d-5p, mmu-miR-30e-5p, mmu-miR-329-3p, mmu-miR-362-3p, mmu-miR-384-5p, mmu-miR-466a-5p, mmu-miR-466d-5p, mmu-miR-466e-5p, mmu-miR-466i-3p, mmu-miR-466i-5p, mmu-miR-466k, mmu-miR-466l-5p, mmu-miR-466p-5p, mmu-miR-540-3p,
mmu-miR-543-3p, mmu-miR-665-3p, mmu-miR-694, mmu-miR-759, mmu-miR-802-5p
